# Rge

Organism: Homo sapiens
Source: Enrichr library Jensen TISSUES
Set type: genes or proteins expressed in a tissue or cell type
Resource: http://tissues.jensenlab.org/

Genes (9):
- SKIC8 (SKI8 subunit of superkiller complex)
- VTN (vitronectin)
- PLPP3 (phospholipid phosphatase 3)
- FBLN5 (fibulin 5)
- BAHCC1 (BAH domain and coiled-coil containing 1)
- GNB3 (G protein subunit beta 3)
- SPP1 (secreted phosphoprotein 1)
- RALGDS (ral guanine nucleotide dissociation stimulator)
- IBSP (integrin binding sialoprotein)
